positive regulation of membrane hyperpolarization
Homo sapiens, Gene Ontology annotations

Any process that activates or increases the frequency, rate or extent of membrane hyperpolarization.

Identifier: GO:1902632
Synonyms: up regulation of membrane hyperpolarization; up-regulation of membrane hyperpolarization; upregulation of membrane hyperpolarization
Parent terms: is a positive regulation of biological process; is a regulation of membrane hyperpolarization
Regulates: positively regulates membrane hyperpolarization
Aspect: biological process
Evidence codes: IEA electronic annotation; IMP mutant phenotype

Genes annotated directly (2):
- HCN1 (hyperpolarization activated cyclic nucleotide gated potassium channel 1): involved in, IEA
- AGT (angiotensinogen): involved in, IMP (occurs in heart right ventricle) PMID:15803439; IMP (occurs in cardiac muscle cell; occurs in heart right ventricle) PMID:17703433
